Set: abnormal urine homeostasis
Species: Mus musculus (genes given as human orthologs)
Database: Harmonizome dataset MPO Gene-Phenotype Associations
Description: anomaly in the processes involved in the maintenance of an internal equilibrium of the various chemical or protein components of the urine (Mammalian Phenotype Ontology, MP_0009643)
Link: http://www.informatics.jax.org/searches/Phat.cgi?id=MP:0009643
Set type: phenotype
Association: gene-phenotype associations from phenotyping studies of knockout mice
Measurement: association by various assays depending on phenotype

Genes (336):
ABCC2, ABCC4, ACADL, ACADS, ACE, ACTN4, ADAMTS1, ADCY6, ADIPOQ, AGA, AGT, AGTR1, AGTR2, AGTRAP, AGXT, AHR, AKR1A1, AKR1B1, ALDH5A1, ALMS1, AMPD2, ANO1, APLNR, APRT, AQP1,
AQP11, AQP2, AQP3, AQP4, AQP7, AR, ARHGDIA, ARSB, ASIP, ATP12A, ATP6V0A4, ATP6V1B1, AVP, AVPR2, BCAT2, BDKRB2, BHMT, BLOC1S5, BLOC1S6, BSND, BTD, C1GALT1, C3, CALCB, CASR,
CAV1, CCNI, CCR1, CCR2, CD151, CD1D, CD2AP, CD55, CD59, CD63, CDK4, CDKN1A, CDKN1C, CEBPD, CFH, CHGA, CHRNA3, CLCN5, CLCNKB, CLDN16, CLDN2, CLDN4, CLDN7, CLN3, CLTRN,
CLU, COL4A1, COL4A3, COL4A4, COL4A5, COMT, CORIN, CRH, CRIM1, CTBS, CTH, CXCR3, CYBB, CYP11B1, CYP11B2, CYP24A1, CYP27B1, CYP4A11, CYP4F12, CYS1, DBT, DDR1, DIO1, DIO2, DNAJC3,
DRD2, DRD3, ECI1, ERCC1, ESR1, ESR2, ETHE1, FAH, FAS, FASLG, FCGR2B, FERMT1, FN3K, FOXI1, FTO, GADD45A, GALNS, GAMT, GAS6, GATM, GCDH, GCK, GCM2, GDF15, GIPC1,
GLIS2, GNAS, GNE, GPRC6A, GRHPR, GRM1, GSTK1, GSTZ1, GUCA2B, GUSB, HADH, HADHA, HAL, HGD, HLA-DQB1, HMBS, HNF1A, HPD, HPRT1, HPS1, HPS4, HPS5, HPX, HRAS, HSD11B2,
HTR3A, IDUA, IFNG, IFT88, IKZF3, INS, INSR, JAK1, KCNJ1, KCNK1, KCNK5, KIRREL1, KIT, KLF15, LAMA5, LAMB2, LAT, LCAT, LEP, LEPR, LGMN, LHCGR, LIN7C, LMNA, LRP2,
LRRK2, LYN, LYST, M6PR, MAF, MAFA, MAN2A1, MAN2B1, MAOB, MARK2, MAS1, MEP1B, MGAT2, MIR192, MMP17, MMUT, MOCS1, MPV17, MTA2, MTSS1, MYH9, MYO1E, NCOA1, NEDD4L, NEU1,
NEUROD1, NEUROG3, NFE2L2, NHERF1, NOS1, NOS2, NOS3, NPHS1, NPHS2, NPR3, NR3C2, NXPH4, OAT, OIT3, OTC, OXGR1, P2RX4, P4HTM, PAH, PCBD1, PCCA, PDC, PDE8B, PDGFB, PDSS2,
PEPD, PHEX, PIK3C2A, PLA2G4A, PNP, POMC, PPP3CA, PRKAA2, PRKACA, PRKDC, PSAP, PTGER1, PTGER3, PTGS1, PTGS2, PTPRC, PXMP2, RASSF5, REN, RENBP, RHCG, RRM2B, SCARB2, SCARF1, SCGB1A1,
SCNN1B, SCNN1G, SCTR, SERPINE1, SGK1, SIGLEC15, SIM1, SIRT1, SLC12A1, SLC12A3, SLC12A7, SLC13A1, SLC13A2, SLC14A1, SLC14A2, SLC16A10, SLC1A1, SLC22A1, SLC22A12, SLC22A5, SLC22A6, SLC22A8, SLC23A1, SLC25A13, SLC25A19,
SLC25A23, SLC26A1, SLC26A4, SLC26A6, SLC26A7, SLC2A9, SLC34A1, SLC34A2, SLC34A3, SLC3A1, SLC4A1, SLC4A11, SLC4A4, SLC4A5, SLC5A1, SLC5A10, SLC5A2, SLC5A8, SLC6A18, SLC6A19, SLC7A7, SLC7A9, SLCO2A1, SMARCAL1, SOCS2,
SOD2, SPP1, STAT3, STAT5B, STK39, SYK, TFAP2B, TFCP2L1, TGFB1, TGFB2, TNFRSF13B, TNIP1, TNS2, TRIM21, TRPM7, TRPV1, TRPV5, TTC7A, TXNIP, UMOD, UOX, UPK2, UPK3A, UPP1, UROS,
VAMP8, VAV2, VAV3, VDR, WAS, WNK1, WNK4, WT1, WWTR1, XDH, XPNPEP1
